KLF16 (Homo sapiens): relations recorded in MSigDB transcription factor motif sets

KLF16 has its expression controlled by EGR1; SP1; SP3.